GO term: signal transduction in response to DNA damage
Species: Caenorhabditis elegans
Database: Gene Ontology annotations
Description: A cascade of processes induced by the detection of DNA damage within a cell.
Identifier: GO:0042770
Synonyms: DNA damage response, signal transduction; response to DNA damage stimulus by intracellular signaling cascade
Parent terms: is a DNA damage response; is a intracellular signal transduction
Child terms with annotated genes: DNA damage checkpoint signaling (30)
Aspect: biological process
Evidence codes: IDA direct assay

Genes annotated directly (1):
- cep-1 (Transcription factor cep-1): involved in, IDA (occurs in germ cell) PMID:18340346

Further genes annotated to more specific terms (30):
abl-1, atl-1, cdk-1, cdt-2, chk-1, chk-2, chkr-2, clk-2, D1053.2, dot-1.1, dot-1.2, dot-1.3, dot-1.4, dot-1.5, eme-1, fcd-2, gen-1, him-6, hpr-17, hpr-9, hsr-9, kin-33, kin-34, mre-11, mrt-2,
mus-81, tipn-1, txt-2, uri-1, Y43D4A.6
